Transcription factor: HBP1 (HMG-box transcription factor 1)
Species: Homo sapiens
Database: ChEA3 tissue library, all tissues
Content: genes co-expressed with the factor in samples of this tissue

Co-expressed genes (300):
TCEANC, DUSP10, YPEL5, OR4F17, BACH1, RP11-332L8.1, SP100, USP15, IL23R, IGHV3-30, AKAP13, RNF149, TRIM21, GPR6, TAGAP, KLHL24, GGNBP1, HECA, ING3, PNPLA8, SDCBP, SUSD6, USP3, IGKJ3, IGKV1-39,
ARL6IP5, CREBRF, TNFSF10, MTND5P2, ZNF555, HERPUD1, OSER1, PTPRC, SETP9, DAZAP2, BTN3A1, STK17B, RABGEF1, CRBN, HSD3BP5, NANOGP2, TUT7, PARP14, ZNF417, JMJD1C, DDX5, TMEM50B, AK9, N4BP2L2, YWHAQP6,
IFNGR1, DDX60L, PRKCH, FBXL5, STAT2, YPEL2, RESF1, BCL10, GPBP1, RNF19A, SPOPL, CSNK1A1, ZNF267, TXNIP, NFKBIZ, RGPD5, RAB33B, KRT83, MIER1, MED28P1, NAMPT, ELF1, TMEM154, PRUNE1, RNF144B,
OR51I2, ANKRD44, ZCCHC2, DOCK11, MEFV, SAR1A, ZNF627, BNIP5, DDIT3, CEACAM7, MAT2B, CLEC7A, PELI1, GBP2, SLC12A6, XCL1, FYB1, CLK1, RP11-33B1.1, DUS4L, STAT3, FNIP1, ZMYM5, MORC3, ADAM28,
XRN1, CALCOCO2, RPS26P21, CYLD, NANOGP5, KLF3, NFATC2, UBR2, PIK3IP1, MAP3K2, STOM, SF3B1, NFKB1, CD46, RP11-74D7.1, VPS8, KBTBD2, CASP4, ANKRD36C, RBL2, MXD1, SPG11, KAT6B, DENND4C, FAM13B,
GXYLT1P4, BTBD8, WTAP, IRF1, RICTOR, ARHGEF3, ATXN7, JAK2, MAP3K1, HLA-E, APOL6, C12orf71, VNN2, ARID5B, RP11-44F14.1, KAT2B, GPR82, PPP2R5C, RP11-597G23.1, SLC71A1, DENND4A, PIK3CG, CYTIP, ARL1, AGBL3,
TLR1, B2M, IGHV3-33, SMCHD1, MTND6P18, STAM2, TLR4, TBC1D15, ATOSA, CCNDBP1, UBC, STXBP3, NBPF10, CLK4, KCNE3, RASGEF1B, RELCH, RP11-340I6.6, ALPK1, TLR8, RP11-74M13.4, GPCPD1, ARFGAP3, LAMTOR3P2, MYLIP,
PTAFR, FOXO3, RP1-101G11.2, ARR3, PCMTD1, TRAF3IP3, COG5, TCP11L2, RFFL, MOB1A, KDM7A, ARHGAP25, IL12RB1, PPIAP19, ADGRE2, TLR2, IFNAR2, AOAH, ANKRD36BP2, CTSS, CDC42SE2, CHP1, TSC22D3, TRPM6, SAT1,
SSH2, UBE2D3, STK4, CARD8, RAB8B, THEMIS2, TRDC, IL7R, WASHC4, NCF2, RAPGEF2, KDM3A, PRKY, SHOC2, IKZF5, IL12RB2, AC013264.1, IFNW1, CNEP1R1, CTBS, SLFN12L, CLEC4E, ABI1, CTD-2134P3.2, IL6R,
SIRPD, KMT2E, DPYD, EFCAB13, DNAJC3, CYRIA, ITM2B, RNF212, VNN3P, PDE4B, MNDA, BTG1, FYTTD1, ELF2, ZNF432, ZC3HAV1, MTCYBP22, ABRAXAS1, RLF, ESRRB, LIPN, RNF13, RP11-447L10.1, SAMSN1, LYST,
NCOA7, PSPHP1, NCOA4, NCR2, NIBAN1, HSD17B11, CYTH4, PNRC1, NOTCH2NLA, RSRP1, PIP4K2A, FCHO2, GXYLT1P5, TANK, NLRP12, LILRA6, ADD3, SLFN5, FPR2, IL10RB, RNPC3, MDM4, KANSL1L, RAP2B, BMS1P2,
ISG20, AQP9, UBE2B, EXOC2, RP3-425C14.6, MTCO2P27, RBM44, RP11-437B10.1, NR2C1, PARP8, CCDC198, LRRK2, THAP12P9, RBM39, DOCK8, LITAF, ZNF442, CD300LD, RP11-295P22.2, EVI2B, ZNF410, PRPF39, RP11-436J20.1, NBPF14, CASP1
